Organism: Homo sapiens
Source: Harmonizome dataset DepMap CRISPR Gene Dependency
Set type: cell line
Association: gene-cell line associations by sensitivity of cell line to gene knockdown
Measurement: relative cell proliferation

Genes (261):
ZBTB26, PNPLA6, NEURL4, MAN2A2, BRSK2, HERC2, IL12B, KCNMB1, SHBG, BACE2, DHDH, SLC22A16, ZNF615, ADGRF3, SUN2, TMEM125, FAM181B, TMEM161A, TGM7, IER5L, KNOP1, SACS, SYTL1, DGKE, CHAD,
PRDX1, CNEP1R1, RNF41, TIMD4, SLC68A1, PLAGL1, F2RL3, SMCHD1, NEBL, TMEM209, C20orf141, OR5C1, SRL, FAM13B, CRB2, PDGFB, ARHGAP17, MC2R, GPR156, GFRAL, OR2W3, AFAP1L2, KRTAP5-5, CCL24, OR2G2,
TMEM74, MCC, LCP2, PXK, NUSAP1, UBL4B, COLQ, CRBN, KLHL26, SIGLECL1, SERP2, CPSF7, SYCE1L, PRLH, STON2, IL18RAP, BICDL2, MTMR14, TMEM219, OR56A1, CKAP2, HES5, PEX39, C11orf65, CERS1,
ARPP21, SLIT3, NPAP1, SYNGAP1, PGAP4, TMEM128, GLIS3, MYO5C, OR10W1, BLOC1S4, OR52D1, IRF7, ACCS, FNDC9, TTLL11, CTRB1, SNCG, ZNRF1, SMIM1, OR5M11, SEPTIN12, EPDR1, TROAP, GPR137C, DTWD2,
SPSB1, KDM3B, CLRN1, GIGYF1, CDH13, ZNF805, B3GNT6, ZNF80, GOLGA4, MAP10, LRRTM3, ALDH3A1, TIGD3, RETREG1, C1QL4, CHST14, SEL1L2, JUN, ENPP6, ZDHHC1, SMOX, ADA, ACSM1, OR13C8, PTGDR2,
KCNH6, FBXO34, LMNA, ILDR1, SNX14, ARG1, MXD3, KCNB2, ZNF543, KLF17, ADAM33, DEGS2, SLC9A2, KIF2C, OAS2, ADRB1, EOLA1, ANKRD11, NME7, GRK6, ERP27, ZNF84, SMCP, MFAP5, EXOC3L1,
TRAPPC13, NOD2, FRMD1, NEIL3, NXPH4, DAAM2, ASB18, CLIC4, LRRC42, IL17RA, CDC34, BEND6, PDGFRA, CASP4, SGSM2, EBF4, SOCS4, DOP1B, KRTAP6-1, CEP170, KLF11, CDYL, HOMER1, SOX9, DRAM1,
SLC23A2, PRRX2, CCDC171, TTC39B, CAP2, LY6E, LILRB2, CDC25B, POPDC2, SEC23IP, SLC2A10, UBXN2B, DDX43, TAB1, NR4A2, NCR3LG1, PFN4, MLNR, DZIP1L, N4BP2, CSRP1, SETMAR, OR51S1, ACTA2, GJD4,
GJB5, NBEAL1, FANK1, HAPLN4, CARD14, FBXO21, EGFL6, CCND3, GLIS2, CMKLR2, WWP1, ENTPD7, MED12L, ALDH2, ENHO, TMEM71, WFDC12, S1PR4, EPHA8, CNOT11, MYOZ3, LCN9, MPST, DCLK2, BEND7,
CORO7, GSAP, NOMO1, DTX4, PROX2, BDH2, DPP10, OR4C3, SIT1, SGO2, SYNC, ACTN4, C1orf122, TRIM25, SYDE1, OR2J3, SLC12A1, KCTD4, OR4E2, RNF166, SYNGR4, NAP1L1, VMO1, CARD9, PRSS33,
ZNF775, ZFR2, FCRLA, C1QTNF3, TRPM6, DHX34, PXMP2, LPIN3, IRGM, FSBP, KIF15

Gene set: SNU201
cell line derived from central_nervous_system (Cancer Cell Line Encyclopedia)
Link: https://depmap.org/portal/cell_line/ACH-000623
